Gene list: regulation of microtubule-based process
Species: Homo sapiens
Database: Harmonizome dataset GO Biological Process Annotations 2015
Description: Any process that modulates the frequency, rate or extent of any cellular process that depends upon or alters the microtubule cytoskeleton. (Gene Ontology, GO_0032886)
Link: http://amigo.geneontology.org/amigo/term/GO:0032886
Set type: biological process

Genes (128):
APC ARHGEF2 ARL2 ATAT1 AURKA AURKB BBS2 BBS4 BECN1 BMERB1 BORA BRCA1 CAMSAP3 CATSPER1 CAV3 CCDC40 CCNB1 CCNF CCSAP CDC42 CDK5R1 CDK5RAP2 CDKN1B CEP120 CEP131
CEP250 CEP76 CFAP20 CHEK1 CHMP1A CHMP1B CHMP2A CHMP2B CHMP4B CHMP4C CHMP5 CHORDC1 CIB1 CKAP2 CLASP1 CLASP2 CLIP1 CLIP3 CPAP CTNNB1 CYLD DIAPH1 DIXDC1 DNAAF1 ECT2
EFNA5 EML2 EML4 EPHA3 ERBB2 FES FGF13 FKBP4 GEN1 GSK3B HAP1 HDAC6 IGBP1 INPP5J KATNB1 KIF11 KLHL42 KNSTRN LAMP1 MACF1 MAP10 MAP6D1 MAPRE1 MAPT MID1
MID1IP1 MKKS NEFH NEK2 NPM1 NUBP1 PARP3 PDCD6IP PKD1 PKHD1 PLK1 PLK2 PLK4 PSRC1 RAB6C RACGAP1 RCC2 RGS2 RNF4 ROCK2 SBDS SENP6 SIRT2 SKA1 SKA2
SKA3 SLAIN2 SLC39A12 SNCA SPAG5 SPAST SPECC1L SPICE1 STMN1 STMN2 STMN3 STMN4 STMND1 TACC1 TACC2 TACC3 TBCD TMEM67 TPR TPX2 TRIM37 TRIM54 TRPV4 TTLL6 VPS4B
WNT3A XPO1 XRCC3
